Organism: Homo sapiens
Source: miEAA, NPInter mature

microRNAs (3):
hsa-miR-1251-5p, hsa-miR-296-3p, hsa-miR-409-5p

microRNA set: NONHSAG010846
